# WDR54

Organism: Homo sapiens
Source: Enrichr library BioPlex 2017
Set type: proteins that physically interact with the named protein or belong to its complex
Resource: http://bioplex.hms.harvard.edu/

Genes (21):
- ACP7 (acid phosphatase 7, tartrate resistant (putative))
- APEX2 (apurinic/apyrimidinic endodeoxyribonuclease 2)
- BCL7A (BAF chromatin remodeling complex subunit BCL7A)
- BCL7C (BAF chromatin remodeling complex subunit BCL7C)
- BOC (BOC cell adhesion associated, oncogene regulated)
- CLEC3A (C-type lectin domain family 3 member A)
- DMD (dystrophin)
- DOK3 (docking protein 3)
- FLYWCH2 (FLYWCH family member 2)
- GMEB1 (glucocorticoid modulatory element binding protein 1)
- GYG2 (glycogenin 2)
- LCN15 (lipocalin 15)
- MAPK8IP3 (mitogen-activated protein kinase 8 interacting protein 3)
- MEMO1 (mediator of cell motility 1)
- MTMR14 (myotubularin related protein 14)
- NAGPA (N-acetylglucosamine-1-phosphodiester alpha-N-acetylglucosaminidase)
- OSCP1 (organic solute carrier partner 1)
- SCGB1D1 (secretoglobin family 1D member 1)
- STAC3 (SH3 and cysteine rich domain 3)
- TKT (transketolase)
- USP16 (ubiquitin specific peptidase 16)
